transcription elongation-coupled chromatin remodeling
Candida parapsilosis CDC317, Gene Ontology annotations

A chromatin remodeling process that reestablishes the chromatin structure following the passage of RNA polymerase II during transcription elongation, thus preventing cryptic transcription initiation.

Identifier: GO:0140673
Synonyms: co-transcriptional chromatin reassembly; euchromatin maintenance during transcription elongation; maintenance of chromatin integrity during transcription elongation by RNAPII; maintenance of transcriptionally active chromatin during transcription elongation; transcription elongation coupled chromatin remodeling; transcriptional elongation-coupled chromatin remodeling
Parent terms: is a chromatin remodeling; part of transcription elongation by RNA polymerase II
Aspect: biological process
Evidence codes: IEA electronic annotation

Genes annotated directly (3):
- CPAR2_502530 (transcription elongation factor): acts upstream of or within, IEA
- SPT5 (transcription elongation factor): acts upstream of or within, IEA
- SPT6 (chromatin-remodeling histone chaperone): acts upstream of or within, IEA
